Organism: Homo sapiens
Source: Harmonizome dataset GeneRIF Biological Term Annotations
Set type: biological term
Association: gene-biological term associations from literature-supported statements describing functions of genes
Measurement: association by literature curation

Genes (26):
AKT1, AR, ASPA, ATXN1, CBY1, CDK2, CRH, CTNNB1, DCUN1D1, EGF, ELK1, FOXO1, FOXO3, HIF1A, KPNA2, KPNB1, NKIRAS2, PARP1, PTEN, QKI, RELA, RUNX2, SERPINB5, STAT3, UBE2I,
VHL

Set: nuclearcytoplasmic
